Organism: Mus musculus
Source: Mouse Genome Informatics, Mammalian Phenotype annotations of single-gene genotypes

Genes whose perturbation gives this phenotype (172):
- Abl1: Abl1<m1>/Abl1<m1> PMID:2065353
- Adamts6: Adamts6<b2b1879.1Clo>/Adamts6<b2b1879.1Clo>; Adamts6<b2b2029Clo>/Adamts6<b2b2029Clo>; Adamts6<b2b2228Clo>/Adamts6<b2b2228Clo>; 6 more
- Aff1: Aff1<Rob>/Aff1<+> PMID:12629167; Aff1<tm1Cim>/Aff1<tm1Cim> PMID:10887138
- Aldh1a2: Aldh1a2<tm1Dll>/Aldh1a2<tm1Ipc> PMID:12563036
- Ap2b1: Ap2b1<b2b2321Clo>/Ap2b1<b2b2321Clo>
- Arb2a: Arb2a<Tg(Tyr)TpNpin>/Arb2a<Tg(Tyr)TpNpin> PMID:29311329
- Arhgap1: Arhgap1<tm1Yizh>/Arhgap1<tm1Yizh> PMID:16157885
- Arid5b: Arid5b<tm1Pjh>/Arid5b<tm1Pjh> PMID:11483573
- Atmin: Atmin<tm1.1Jhh>/Atmin<tm1.1Jhh> PMID:20975950
- b2b1249Clo: b2b1249Clo/b2b1249Clo
- b2b2187Clo: b2b2187Clo/b2b2187Clo
- b2b2463Clo: b2b2463Clo/b2b2463Clo
- b2b2588Clo: b2b2588Clo/b2b2588Clo
- b2b2696.2Clo: b2b2696.2Clo/b2b2696.2Clo
- b2b2736.2Clo: b2b2736.2Clo/b2b2736.2Clo
- b2b2736Clo: b2b2736Clo/b2b2736Clo
- b2b2821Clo: b2b2821Clo/b2b2821Clo
- b2b2966Clo: b2b2966Clo/b2b2966Clo
- b2b3077.2Clo: b2b3077.2Clo/b2b3077.2Clo
- b2b3077Clo: b2b3077Clo/b2b3077Clo
- b2b3121Clo: b2b3121Clo/b2b3121Clo
- b2b3260.2Clo: b2b3260.2Clo/b2b3260.2Clo
- b2b3260Clo: b2b3260Clo/b2b3260Clo
- b2b954Clo: b2b954Clo/b2b954Clo
- Bad: Bad<tm1Meg>/Bad<tm1Meg> PMID:12431371
- Bag3 (BCL2-associated athanogene 3): Bag3<tm1.1Jhl>/Bag3<tm1.1Jhl> PMID:18840758
- Bag4: Bag4<tm1Yeh>/Bag4<tm1Yeh> PMID:12748303
- Bcl11a: Bcl11a<tm1Ngc>/Bcl11a<tm1Ngc> PMID:12717432
- Bcl11b: Bcl11b<tm1Jpk>/Bcl11b<tm1Jpk> PMID:12717433; Bcl11b<tm1.2Leid>/Bcl11b<tm1.2Leid> PMID:19092943
- Bmp10: Bmp10<b2b2711Clo>/Bmp10<b2b2711Clo>
- Cacna2d2: Cacna2d2<tm1Svi>/Cacna2d2<tm1Svi> PMID:15331424
- Cacybp: Cacybp<GT(OST39970)Lex>/Cacybp<GT(OST39970)Lex> PMID:16413921
- Carm1: Carm1<tm2.1Mtb>/Carm1<tm2.1Mtb> PMID:19897492
- Cbfb: Cbfb<tm2.1Spe>/Cbfb<tm2.1Spe> PMID:16940420; Cbfb<tm1Spe>/Cbfb<tm2.1Spe> PMID:16940420
- Cbl: Cbl<tm2Wlan>/Cbl<tm2Wlan> PMID:16211006; Cbl<tm1Ddlb>/Cbl<tm2Wlan> PMID:16211006
- Cbx4: Cbx4<tm1.2Gxu>/Cbx4<tm1.2Gxu> PMID:23362346
- Ccnd3: Ccnd3<tm1Pisc>/Ccnd3<tm1Pisc> PMID:14706337; Ccnd3<tm1.1(Ccnd2)Iaai>/Ccnd3<tm1.1(Ccnd2)Iaai> PMID:23079656
- Cd247 (CD247 antigen): Cd247<tm1Mhu>/Cd247<tm1Mhu> PMID:8223495
- Cd3e: Cd3e<tm1Cpt>/Cd3e<tm1Cpt> PMID:9885898
- Cd3g: Cd3g<tm1Amk>/Cd3g<tm1Amk> PMID:11160319
- Cdk6: Cdk6<tm1Bbd>/Cdk6<tm1Bbd> PMID:15315761; Cdk6<tm1Phin>/Cdk6<tm1Phin> PMID:19155308
- Chd7: Chd7<Gt(RRR136)Byg>/Chd7<+> PMID:19855134
- Col10a1: Col10a1<tm1Bhr>/Col10a1<tm1Bhr> PMID:10811836
- Cplane2: Cplane2<b2b2827Clo>/Cplane2<b2b2827Clo>
- Crip3 (cysteine-rich protein 3): Crip3<tm1Mjb>/Crip3<tm1Mjb> PMID:11713292
- Ctsd: Ctsd<tm1Cptr>/Ctsd<tm1Cptr> PMID:7641679
- Cux1: Cux1<tm1Rhsc>/Cux1<tm1Rhsc> PMID:11739170
- Cycs: Cycs<tm1Mak>/Cycs<tm1Mak> PMID:15907471
- Cys1: Cys1<cpk>/Cys1<cpk> PMID:8800407
- Dck: Dck<tm1.1Radu>/Dck<tm1.1Radu> PMID:20080663; Dck<memi>/Dck<memi> PMID:22407915
- Dnajc11: Dnajc11<spc>/Dnajc11<spc> PMID:25111180
- Dnase2a: Dnase2a<tm1Osa>/Dnase2a<tm1Osa> PMID:12524536
- Dock1: Dock1<b2b3190Clo>/Dock1<b2b3190Clo>
- Dvl3: Dvl3<b2b2866Clo>/Dvl3<b2b2866Clo>
- E2f4: E2f4<tm1Jrn>/E2f4<tm1Jrn> PMID:10983977
- Ednra: Ednra<tm1Ywa>/Ednra<tm1Ywa> PMID:9449664
- Elavl1: Elavl1<tm1.1Thla>/Elavl1<+> PMID:19884656
- Esr1: Esr1<tm1Ksk>/Esr1<tm1Ksk> PMID:11380688
- Ets1: Ets1<tm1Jml>/Ets1<tm1Jml> PMID:16818745
- Ewsr1: Ewsr1<tm1Sblee>/Ewsr1<tm1Sblee> PMID:17415412
- Fbln1: Fbln1<tm1Tmpl>/Fbln1<tm1Tmpl> PMID:18538758; Fbln1<Gt(XST011)Byg>/Fbln1<Gt(XST011)Byg> PMID:18538758
- Fbxo7: Fbxo7<tm1a(EUCOMM)Wtsi>/Fbxo7<tm1a(EUCOMM)Wtsi> PMID:30840666
- Fes: Fes<tm1Mcs>/Fes<tm1Mcs> PMID:11021537
- Foxh1: Foxh1<b2b2662Clo>/Foxh1<b2b2662Clo>
- Foxn1: Foxn1<tm1.1Cbln>/Foxn1<tm1.1Cbln> PMID:22072979
- Foxp3: Foxp3<tm1.1Ayr>/Foxp3<tm1.1Ayr> PMID:17353370; Foxp3<tm3Tch>/Y PMID:17273171
- Fubp1: Fubp1<tm1.1Dlev>/Fubp1<tm1.1Dlev> PMID:26774856
- Gfi1: Gfi1<tm1.1Wep>/Gfi1<tm1.1Wep> PMID:17116877
- Hax1: Hax1<tm1.1Gach>/Hax1<tm1.1Gach> PMID:20865787
- Hells: Hells<tm1Rarc>/Hells<tm1Rarc> PMID:15105378
- Hoxa1: Hoxa1<tm3.1Mrc>/Hoxa1<tm3.1Mrc> PMID:21940751
- Igh: Igh<tm1(PAX5)Mbu>/Igh<tm1(PAX5)Mbu> PMID:16968900; Igh<tm1(PAX5)Mbu>/Igh<+> PMID:16968900
- Ikzf1: Ikzf1<tm1.1(Pax5)Mbu>/Ikzf1<+> PMID:16968900; Ikzf1<plstc>/Ikzf1<plstc> PMID:12871645; Ikzf1<tm1Kge>/Ikzf1<tm1Kge> PMID:7923373; 3 more
- Il2rb: Il2rb<tm1Mak>/Il2rb<tm1Mak> PMID:7770771
- Il2rg: Il2rg<tm1Cgn>/Il2rg<tm1Cgn> PMID:7831294; Il2rg<tm1Cgn>/Y PMID:7831294; Il2rg<tm1Sug>/Y PMID:8562967
- Il6st: Il6st<tm1Kish>/Il6st<tm1Kish> PMID:8552649
- Il7: Il7<tm1Dnax>/Il7<tm1Dnax> PMID:7699333; Il7<tm1Hms>/Il7<tm1Hms> PMID:9486111; Il7<hlb368>/Il7<hlb368> PMID:17179092; 2 more
- Il7r: Il7r<tm1Imx>/Il7r<tm1Imx> PMID:7964471; Il7r<tm1Iku>/Il7r<tm1Iku> PMID:8692964
- Jak3: Jak3<tm1Ljb>/Jak3<tm1Ljb> PMID:7481767; Jak3<tm1Flv>/Jak3<tm1Flv> PMID:8887051; Jak3<tm1Tks>/Jak3<tm1Tks> PMID:8777722; 1 more
- Jarid2: Jarid2<jumonji>/Jarid2<jumonji> PMID:9376320
- Jmjd6: Jmjd6<tm1Gbf>/Jmjd6<tm1Gbf> PMID:15615595
- Kat6a (K(lysine) acetyltransferase 6A): Kat6a<tm1Avo>/Kat6a<tm1Avo> PMID:16651658; Kat6a<tm1.1Glac>/Kat6a<tm1.1Glac> PMID:19264921
- Kdelr1: Kdelr1<m1Btlr>/Kdelr1<m1Btlr>
- Kmt2e (lysine (K)-specific methyltransferase 2E): Kmt2e<tm1.1Hjf>/Kmt2e<+> PMID:18952892; Kmt2e<tm1.1Hjf>/Kmt2e<tm1.1Hjf> PMID:18952892
- Lama5: Lama5<b2b2966.1Clo>/Lama5<b2b2966.1Clo>
- Lat: Lat<tm1.1Mal>/Lat<tm1.1Mal> PMID:12065839; Lat<tm2.1Mal>/Lat<tm2.1Mal> PMID:12970761
- Lbr: Lbr<lym3>/Lbr<lym3> PMID:22105998
- Lck: Lck<tm1Mak>/Lck<tm1Mak> PMID:8934569; Lck<m1Btlr>/Lck<m1Btlr>
- Lcp2: Lcp2<tm5(Lat/Lcp2)Gak>/Lcp2<tm5(Lat/Lcp2)Gak> PMID:19380761
- Lrp2: Lrp2<b2b2671Clo>/Lrp2<b2b2671Clo>
- Lrrc8a: Lrrc8a<tm1.1Geha>/Lrrc8a<tm1.1Geha> PMID:24752297
- Mdm2: Mdm2<tm1Bay>/Mdm2<tm1Mep> PMID:12509446
- Megf8: Megf8<b2b1702.2Clo>/Megf8<b2b1702.2Clo>; b2b1702Clo/b2b1702Clo
- Mirc33: Mirc33<tm1.1Cwh>/Mirc33<tm1.1Cwh> PMID:22772450
- Msi2: Msi2<Gt(E035H03)Wrst>/Msi2<Gt(E035H03)Wrst> PMID:21613258
- Nbn: Nbn<tm1Xu>/Nbn<tm1Xu> PMID:11889050
- Ncaph2: Ncaph2<nes>/Ncaph2<nes> PMID:17640884
- Nckap1l: Nckap1l<m1Iri>/Nckap1l<m1Iri> PMID:19015308
- Ndst1: Ndst1<b2b2230Clo>/Ndst1<b2b2230Clo>
- Nfat5: Nfat5<tm1Snh>/Nfat5<+> PMID:15247420
- Nhej1: Nhej1<tm1Fwa>/Nhej1<tm1Fwa> PMID:18775323
- Nlk: Nlk<tm1Tbo>/Nlk<tm1Tbo> PMID:11745377
- Nudcd3: Nudcd3<em1(IMPC)Wtsi>/Nudcd3<em1(IMPC)Wtsi> PMID:38787962
- Pax9: Pax9<tm1Rbal>/Pax9<tm1Rbal> PMID:34615475
- Pbx1: Pbx1<em1Dunw>/Pbx1<em1Dunw> PMID:31625560
- Pclaf: Pclaf<tm1.1Lkd>/Pclaf<tm1.1Lkd> PMID:21844206
- Pdgfrb: Pdgfrb<b2b2903Clo>/Pdgfrb<b2b2903Clo>
- Pdia6: Pdia6<em1Btlr>/Pdia6<m1Btlr> PMID:31985756
- Pfdn1 (prefoldin 1): Pfdn1<Gt(GTR1.3)1Rul>/Pfdn1<Gt(GTR1.3)1Rul> PMID:18566413
- Phf20: Phf20<Gt(XN131)Byg>/Phf20<Gt(XN131)Byg> PMID:22072714
- Pigv (phosphatidylinositol glycan anchor biosynthesis, class V): Pigv<b2b2859Clo>/Pigv<b2b2859Clo>
- Pik3cg: Pik3cg<tm1Pngr>/Pik3cg<tm1Pngr> PMID:10669416
- Pikfyve: Pikfyve<Gt(AT0926)Wtsi>/Pikfyve<Gt(AT0926)Wtsi> PMID:23047693
- Pknox1: Pknox1<Gt(OST71835)Lex>/Pknox1<Gt(OST71835)Lex> PMID:16314502
- Plxnd1: Plxnd1<b2b1863Clo>/Plxnd1<b2b1863Clo>; Plxnd1<b2b3150Clo>/Plxnd1<b2b3150Clo>
- Pnp: Pnp<e>/Pnp<e> PMID:9122228; Pnp<f>/Pnp<f> PMID:9122228; Pnp<g>/Pnp<g> PMID:9122228
- Ppp3cb: Ppp3cb<tm1Jmk>/Ppp3cb<tm1Jmk> PMID:12091710
- Prkch: Prkch<tm1.2Gasc>/Prkch<tm1.2Gasc> PMID:22155788
- Prkdc: Prkdc<tm1Gcl>/Prkdc<tm1Gcl> PMID:9990036; Prkdc<tm1Get>/Prkdc<tm1Get> PMID:9768755
- Psme4: Psme4<b2b1508Clo>/Psme4<b2b1508Clo>
- Ptcra: pta/pta PMID:15548583; Ptcra<tm1Vbo>/Ptcra<tm1Vbo> PMID:17555992
- Ptprc: Ptprc<tm1Tyb>/Ptprc<tm1Tyb> PMID:10508267; Ptprc<ltng>/Ptprc<ltng> PMID:20346773; Ptprc<ltng>/Ptprc<tm1Mak> PMID:20346773
- Qrich1: Qrich1<b2b2404Clo>/Qrich1<b2b2404Clo>
- Rabl3: Rabl3<xm>/Rabl3<em1Btlr> PMID:32220963
- Rag1 (recombination activating 1): Rag1<tm1Mom>/Rag1<tm1Mom> PMID:1547488; Rag1<tm1Fwa>/Rag1<tm1Fwa> PMID:14581608; Rag1<tm1Jsek>/Rag1<tm1Jsek> PMID:19126872
- Rag2 (recombination activating gene 2): Rag2<tm1Fwa>/Rag2<tm1Fwa> PMID:1547487; Rag2<tm1Mao>/Rag2<tm1Mao> PMID:12531919; Rag2<tm1Fwa>/Rag2<tm1Mao> PMID:12531919
- Rassf2: Rassf2<tm1Dlim>/Rassf2<tm1Dlim> PMID:22227519
- Relb: Relb<tm1Brv>/Relb<tm1Brv> PMID:7834753
- Rhoh (ras homolog family member H): Rhoh<tm1Daw>/Rhoh<tm1Daw> PMID:17028588; Rhoh<tm1Brak>/Rhoh<tm1Brak> PMID:17119112
- Rnaseh2b: Rnaseh2b<tm1a(EUCOMM)Wtsi>/Rnaseh2b<tm1a(EUCOMM)Wtsi> PMID:22802351
- Rorc: Rorc<tm1Amj>/Rorc<tm1Amj> PMID:10963675
- Rpl22: Rpl22<Gt(GST000137)Lex>/Rpl22<Gt(GST000137)Lex> PMID:17555992
- Rps27l: Rps27l<Gt(IST11658B7)Tigm>/Rps27l<Gt(IST11658B7)Tigm> PMID:25144937
- Runx1: Runx1<tm1Toku>/Runx1<tm1Toku> PMID:14504086; Runx1<tm3(Runx3)Toku>/Runx1<tm3(Runx3)Toku> PMID:15713794; Runx1<tm1Yg>/Runx1<tm1Yg> PMID:17626615
- Serpini2: Serpini2<pq>/Serpini2<pq> PMID:16184191
- Sgpl1 (sphingosine phosphate lyase 1): Sgpl1<Gt(OST58278)Lex>/Sgpl1<Gt(OST58278)Lex> PMID:19119317
- Slc25a46: Slc25a46<atc>/Slc25a46<atc> PMID:28376086
- Slc46a2: Slc46a2<tm1Moki>/Slc46a2<tm1Moki> PMID:18684012
- Smad3: Smad3<tm1Cxd>/Smad3<tm1Cxd> PMID:10064594
- Smad7: Smad7<Gt(YHC053)Byg>/Smad7<Gt(YHC053)Byg> PMID:23011393
- Snrnp40: Snrnp40<em1Btlr>/Snrnp40<swp> PMID:31427773
- Sp4: Sp4<tm1Sus>/Sp4<tm1Sus> PMID:11532028
- Stub1: Stub1<tm1Cpat>/Stub1<tm1Cpat> PMID:14532117
- Tbx1: Tbx1<tm1Bem>/Tbx1<tm1Bem> PMID:15190012
- Tcf12: Tcf12<tm2Zhu>/Tcf12<tm2Zhu> PMID:10958665; Tcf12<tm1Zhu>/Tcf12<tm1Zhu> PMID:18384878
- Tcf3: Tcf3<tm1Zhu>/Tcf3<tm1Zhu> PMID:18384878
- Tcf7: Tcf7<tm2Cle>/Tcf7<tm2Cle> PMID:7870176; Tcf7<tm1Cle>/Tcf7<tm1Cle> PMID:7870176
- Tcra: Tcra<Ln3Jae>/Tcra<+> PMID:17617584
- Tcrb: Tcrb<tm1Mom>/Tcrb<tm1Mom> PMID:1359428
- tga: tga/tga PMID:15548583
- Tle4 (transducin-like enhancer of split 4): Tle4<tm1.2Dasw>/Tle4<tm1.2Dasw> PMID:25153823
- Tll1: Tll1<b2b2476Clo>/Tll1<b2b2476Clo>
- Tnf: Tnf<tm2Gkl>/Tnf<tm2Gkl> PMID:10204494
- Tnfsf11: Tnfsf11<tm1Pngr>/Tnfsf11<tm1Pngr> PMID:9950424; Tnfsf11<tles>/Tnfsf11<tles> PMID:22068587
- Trappc10 (trafficking protein particle complex 10): Trappc10<b2b2416Clo>/Trappc10<b2b2416Clo>
- Trat1: Trat1<tm1Lsmn>/Trat1<tm1Lsmn> PMID:16612002
- Trp53bp1: Trp53bp1<tm1Jc>/Trp53bp1<tm1Jc> PMID:12640136; Trp53bp1<Gt(OST94324)Lex>/Trp53bp1<Gt(OST94324)Lex> PMID:12578828
- Vav1: Vav1<tm1Tyb>/Vav1<tm1Tyb> PMID:9354466; Vav1<tm2Bbd>/Vav1<tm2Bbd> PMID:9601639
- Vegfa: Vegfa<tm1Pec>/Vegfa<tm1Pec> PMID:12539040
- Was: Was<tm1Kas>/Was<tm1Kas> PMID:10544204
- Wipf1: Wipf1<tm1Geha>/Wipf1<tm1Geha> PMID:11869681
- Wnt5a: Wnt5a<b2b3077.1Clo>/Wnt5a<b2b3077.1Clo>
- Wrn: Wrn<b2b3121.1Clo>/Wrn<b2b3121.1Clo>
- Xrcc4: Xrcc4<tm1Fwa>/Xrcc4<tm1Fwa> PMID:9875844
- Xrcc5: Xrcc5<tm1Dbr>/Xrcc5<tm1Dbr> PMID:8756720; Xrcc5<tm1Nus>/Xrcc5<tm1Nus> PMID:9294146
- Xrcc6 (X-ray repair cross complementing 6): Xrcc6<tm1Gcl>/Xrcc6<tm1Gcl> PMID:9294146
- Zap70: Zap70<st>/Zap70<st> PMID:9208839
- Zbtb1: Zbtb1<m1Btlr>/Zbtb1<m1Btlr> PMID:22201126
- Zeb1: Zeb1<tm2Yhi>/Zeb1<tm2Yhi> PMID:9389660; Zeb1<tm1Yhi>/Zeb1<tm1Yhi> PMID:9126927
- Zfp36: Zfp36<tm1Pjb>/Zfp36<tm1Pjb> PMID:8630730
- Zfp366: Zfp366<b2b2834Clo>/Zfp366<b2b2834Clo>
- Zmpste24: Zmpste24<tm1Otin>/Zmpste24<tm1Otin> PMID:11923874

Phenotype: thymus hypoplasia
decrease in the number of normal cells in normal arrangement in the thymus, typically resulting in decreased size
Identifier: MP:0001823
Synonyms: hypoplastic thymus; thymic hypoplasia
Parent terms: is a small thymus
